chitosome
Homo sapiens, Harmonizome dataset COMPARTMENTS Text-mining Protein Localization Evidence Scores

An intracellular membrane-bounded particle found in fungi and containing chitin synthase; it synthesizes chitin microfibrils. Chitin synthase activity exists in chitosomes and they are proposed to act as a reservoir for regulated transport of chitin synthase enzymes to the division septum. (Gene Ontology, GO_0045009)

Set type: cellular component
Association: protein-cellular component associations from automated text-mining of biomedical literature
Measurement: association by text-mining

Genes (39):
TYR, TYRP1, MLPH, OCA2, RAB27A, MYO5A, PMEL, MREG, BLOC1S6, RBSN, CANX, MYO7A, RAB11B, AP3B1, RAB43, HMGA2, MNT, GDI2, RAB27B, KTN1, GIPC1, LYST, MYO5B, PAH, RPH3A,
SCARB2, PPP1R14A, CYTH1, LAMP1, MITF, ATP12A, ATP4A, APC, RACK1, TPM3, RAB8A, RAB3A, BCS1L, HNF1A
